Organism: Mus musculus
Source: TFLink, small-scale evidence

Targets (3):
- Col1a2 (collagen, type I, alpha 2): inferred by curator [TRRUST]; PMID 29087512, 15247294
- Nfatc1 (nuclear factor of activated T cells, cytoplasmic, calcineurin dependent 1): inferred by curator [TRRUST]; PMID 29087512, 20466061
- Oscar (osteoclast associated receptor): inferred by curator [TRRUST]; PMID 29087512, 20466061

Transcription factor: Ciita (class II transactivator)
